X-linked monogenic disease
Drosophila melanogaster, Alliance of Genome Resources disease annotations

A monogenic disease that has material basis in mutations in genes on the X chromosome.

Identifier: DOID:0050735
Synonyms: Genetic Diseases, X Chromosome Linked; X-linked disease; X-linked genetic disease; X-linked inheritance
Parent terms: is a monogenic disease
Child terms with annotated genes: X-linked nonsyndromic deafness (6); Ogden syndrome (1); X-linked hereditary ataxia (2); congenital nonspherocytic hemolytic anemia 1 (2); X-linked cleft palate with or without ankyloglossia (1); developmental and epileptic encephalopathy 90 (1); X-linked spermatogenic failure 4 (3); X-linked dominant disease (40); X-linked recessive disease (140); VEXAS syndrome (1); primary ovarian insufficiency 1 (1); cataract 40 (1); retinitis pigmentosa 2 (1); dilated cardiomyopathy 3B (1); X-linked cardiac valvular dysplasia (1); X-linked panhypopituitarism (2); TARP syndrome (2); Melnick-Needles syndrome (1); syndromic microphthalmia 13 (1); Abruzzo-Erickson syndrome (1); X-linked reticulate pigmentary disorder (1); congenital bilateral absence of vas deferens (1); alpha-thalassemia myelodysplasia syndrome (1); terminal osseous dysplasia (1); corpus callosum agenesis-abnormal genitalia syndrome (2); X-linked lissencephaly 2 (2); X-linked lissencephaly 1 (1); favism (2); Fabry disease (24); androgen insensitivity syndrome (2); combined T cell and B cell immunodeficiency (19); Isolated Noncompaction of the Ventricular Myocardium (8); X-Linked Intellectual Developmental Disorders (110); Congenital Heart Defects, X-Linked (1); Epilepsy, X-linked, with or without impaired intellectual development and dysmorphic features (1); Choroideremia (1)
Evidence codes: IEA electronic annotation

Associated genes (2):
- key (kenny): implicated via orthology, IEA based on IKBKG (Hsa)
- Nrg (Neuroglian): implicated via orthology, IEA based on L1CAM (Hsa)

Further genes annotated to more specific terms (278):
dl, Timp, Ance-4, CG11964, dia, CG2246, Acox57D-d, CG42673, CstF64, otu, app, CG5731, sxc, slo, woc, M6, nonA, Ephrin, Pi3K92E, Pgk, VhaAC45, Dg, GlyT, CG17528, chico,
Ugalt, ergic53, Cul4, Cchl, SA1, Ocrl, SWIP, Taz, bnl, Spn88Ea, mdlc, Trim9, alka, GluClalpha, Vrp1, Abcd1, Kdm5, PIG-A, scu, CG9951, LRR, Tcs6, CG42359, CG4887, mib1,
RhoGEF3, eIF2γ, tho2, Col4a1, Prps, CG4301, Dif, ham, CalpA, Trpm, Syn2, CG7766, CG9961, AIF, RpL10, PolD1, hbn, alpha-Catr, Rab39, CalpB, mir-219, Klp3A, WASp, Tsp29Fb, HisCl1,
Spn28B, Gdi, HDAC6, gukh, Hr96, S6kII, cher, dlg1, CG6927, Pi3K21B, CG16758, mys, nau, CG6066, Trs20, CG42638, GluRIA, Trm7-34, CG31145, Pdha, AP-1sigma, Moe, SA2, Ance-5, kto,
Ubc6, nec, DNAlig4, Trm7-32, Ca-alpha1D, ocm, vkg, HUWE1, CG42788, dlp, THADA, Abcd3, CG16865, CG9981, SMC1, Rep, BRWD3, Diap2, al, Appl, vnc, GluRIB, Pak, Graf, Acer,
Taf1, STUB1, 14-3-3epsilon, Spn28Da, Spn55B, Fit1, siz, Mi-2, dally, CG1812, vvl, pHCl-1, Btk, Elovl7, Pdp, Fkbp12, Lamp1, fz4, Ptx1, ort, Sms, Ance-2, bel, slmb, Ids,
CG14543, Spn42Dd, Syn, cindr, ClC-c, DCX-EMAP, opa, chm, Ance, Fkbp59, PMCA, Spn88Eb, Cdep, Pepck1, CG17271, XNP, Pex5, Tapdelta, mew, Nox, slp2, CG4586, CG2694, hll, CG7140,
ACOX1, CG7560, shps, faf, CG14073, CG13001, srp, MCTS1, Ho, Spn31A, Caf1-55, Gcna, PCB, CG5902, FoxP, ATP7, Alg13, Pepck2, CG12259, Trpml, lilli, CASK, nst, Zir, Acsl,
CG8850, MnM, PQBP1, SoxN, Ktch, Ance-3, conv, kar, Spn38F, Acox57D-p, Atg18b, not, S2P, Hcf, Ostgamma, ABCB7, Fit2, CG7997, Mhc, CG13887, Spn43Aa, ND-MWFE, Fmr1, Prosbeta6, SKIP,
glo, PolA1, Pdhb, Upf3, Las, Diap1, Tap42, SRPK, Kal1, Spn27A, mbc, muc, GATAd, Spn53F, por, IKKbeta, iPLA2-VIA, CG5969, ry, CG7024, Alas, Spn47C, Zw, Syn1, Nep1,
Nhe3, dco, D, Hs6st, CG11322, egr, Spn28F, CG4896, Atg18a, Dyb, nonA-l, bgm, Dys, mt:ATPase6, ATP6AP2, Aprt, CG32075, cnk, Dsp1, msl-3, NP15.6, dnd, Spn28Db, Pdk, Nos,
Nep4, Uba1, CG18128
